nhr-48
Caenorhabditis elegans, WormEnrichr library GO Biological Process 2018

Set type: genes annotated to a Gene Ontology biological process

Genes (98):
aatf-1, ada-2, ahr-1, aptf-1, aptf-2, aptf-3, aptf-4, bet-1, bir-1, camt-1, cebp-2, ceh-14, ceh-16, ceh-17, cmk-1, cyl-1, egl-44, elf-1, ets-4, ets-5, ets-7, ets-8, ets-9, F19F10.1, F26A10.2,
F57B9.3, fars-1, fcp-1, his-64, his-67, hlh-1, hlh-11, hlh-14, hlh-15, hlh-17, hlh-2, hlh-3, hlh-4, hlh-6, hlh-8, hsr-9, jun-1, lars-1, let-49, let-526, lin-26, lin-31, lin-54, lpin-1, madf-10,
mbd-2, mdt-31, mls-2, mxl-1, mxl-2, mxl-3, nfyc-1, nhr-277, nhr-3, nhr-67, nhr-69, nurf-1, odr-7, pop-1, pos-1, pro-2, rha-1, set-16, set-27, smo-1, smrc-1, ssup-72, sta-1, T07F8.4, taf-1,
taf-10, taf-13, taf-2, taf-4, taf-7.1, taf-7.2, taf-9, tbx-2, tbx-7, tbx-8, tbx-9, tig-2, tlf-1, tlk-1, ubc-9, unc-130, unc-42, unc-55, vab-3, xpb-1, zfh-2, zfp-2, zfp-3
